# retinitis pigmentosa 31

Organism: Drosophila melanogaster
Source: Alliance of Genome Resources disease annotations
Evidence codes: IEA electronic annotation

A retinitis pigmentosa that has material basis in mutation in the TOPORS gene on chromosome 9p21.

Associated genes (2):
- CG18605 (uncharacterized protein): implicated via orthology, IEA based on TOPORS (Hsa)
- Topors (Topoisomerase I-interacting protein): implicated via orthology, IEA based on TOPORS (Hsa)

Identifier: DOID:0110391
Synonyms: RP31; TOPORS-related condition; TOPORS-RELATED DISORDERS; TOPORS-related retinopathy
Parent terms: is a retinitis pigmentosa
